Organism: Homo sapiens
Source: Enrichr library DGIdb Drug Targets 2024
Set type: protein targets of a drug or compound
Resource: https://dgidb.org/

Genes (15):
- PRIM2 (DNA primase subunit 2)
- POLA2 (DNA polymerase alpha 2, accessory subunit)
- RRM2 (ribonucleotide reductase regulatory subunit M2)
- POLE (DNA polymerase epsilon, catalytic subunit)
- AR (androgen receptor)
- FLT3 (fms related receptor tyrosine kinase 3)
- POLE3 (DNA polymerase epsilon 3, accessory subunit)
- POLD1 (DNA polymerase delta 1, catalytic subunit)
- POLA1 (DNA polymerase alpha 1, catalytic subunit)
- POLD4 (DNA polymerase delta 4, accessory subunit)
- RRM1 (ribonucleotide reductase catalytic subunit M1)
- POLE2 (DNA polymerase epsilon 2, accessory subunit)
- POLD3 (DNA polymerase delta 3, accessory subunit)
- RRM2B (ribonucleotide reductase regulatory TP53 inducible subunit M2B)
- POLD2 (DNA polymerase delta 2, accessory subunit)

Set: CLOFARABINE
